# polyarteritis nodosa

Organism: Rattus norvegicus
Source: Rat Genome Database disease ontology annotations
Evidence codes: ISO sequence orthology

A vasculitis that is characterized by necrotizing inflammation of medium or small arteries.

Genes annotated directly (6):
- Gfra1 (GDNF family receptor alpha 1): ISO PMID:9853108
- Gdnf (glial cell derived neurotrophic factor): ISO PMID:9853108
- Fgf2 (fibroblast growth factor 2): ISO PMID:15965421
- Eln (elastin): ISO PMID:12643515
- Vegfa (vascular endothelial growth factor A): ISO PMID:15965421
- Cx3cl1 (C-X3-C motif chemokine ligand 1): ISO PMID:23470165

Further genes annotated to more specific terms (1):
- Septin5 (septin 5)

Identifier: DOID:9810
Synonyms: essential polyarteritis; necrotizing arteritis; periarteritis nodosa
Parent terms: is a Arteritis; is a Systemic Vasculitis; is a vascular skin disease
Child terms with annotated genes: Polyarteritis Nodosa, Childhood-Onset (1)
